Organism: Homo sapiens
Source: Harmonizome dataset TISSUES Curated Tissue Protein Expression Evidence Scores
Set type: tissue
Association: protein-tissue associations by integrating evidence from manual literature curation
Measurement: association by literature curation

Genes (79):
B3GALT5 GOLGA2 CDH17 SUMO1 CDK5RAP3 CTNNB1 CD44 BTF3 UBE2S PGK1 RPL3 ANXA13 IGF2BP2 MRPL49 CAD DEAF1 ATIC RAN RPS3 ANXA7 NIP7 CAMLG ASPM EREG SLC25A3
DDOST SRP14 WWOX RPS6 PEDS1 PYGB FTH1 ADGRE5 CARS2 NOXA1 RPL13 RNGTT ANXA2 RPS20 GTF2I ZG16 ABCE1 NR4A1 PEDS1-UBE2V1 B3GALT1 RAP1B SMAD2 GAPDH NOS2 SRSF1
NOTUM CEACAM1 CLDN7 NCF2 ABCB5 UMPS TUBB ITPA TYMS FOXH1 ALAS1 ASMTL SLC11A2 IQCB1 RPS15A PTOV1 MYO10 RPS8 SULT1A1 TGM2 RPL9 CLIC5 CDC20 RUVBL1 EIF6
KIF18A PEX19 NDUFB9 RPS29

Gene set: colorectal adenocarcinoma cell
Adenocarcinoma cell related to the colon and/or rectum. (BRENDA Tissue and Enzyme Source Ontology, BTO_0000035)
